# ciliary plasm

Organism: Homo sapiens
Source: Gene Ontology annotations
Aspect: cellular component
Evidence codes: IBA biological aspect of ancestor

All of the contents of a cilium, excluding the plasma membrane surrounding the cilium.

Genes annotated directly (1):
- DYNC2I2 (dynein 2 intermediate chain 2): is active in, IBA

Further genes annotated to more specific terms (236):
CFAP90, SPAG16, CFAP36, SEPTIN2, EYS, CTSH, EFCAB6, DNHD1, SAXO6, AK8, TEKTIP1, PRKACA, USP9X, GLI1, SAXO2, RPGRIP1, DYNLT4, DYDC1, DNAI7, EFHC1, CFAP44, DYDC2, CFAP107, IFT70A, DNAH3,
LCA5L, CEP162, DNAH2, CFAP68, TULP3, DRC5, CCDC40, PACRG, BBS7, TEKT5, WDPCP, NUBP1, ODAD2, DNAJB13, IFT172, WDR11, SAXO4, RP1L1, ODAD3, NME7, B9D1, CAMSAP3, EFHC2, MAP4, CIMIP2C,
KIFAP3, CYS1, TEKT3, ATG16L1, RSPH10B2, ARFGEF2, CCDC181, DNAH11, RSPH10B, CFAP300, C1orf87, DNAAF1, CFAP45, NME8, CFAP91, PRKAR1A, SPMIP8, DRC9, SAXO1, DYNLL2, CYB5D1, BRWD1, ARL6, TPGS1, DNAI2,
DNAAF19, CFAP52, BBS5, SPMIP9, CFAP221, KATNIP, ERICH3, SPEF1, CCDC63, BBOF1, TUBB4A, TTC21B, DNAH10, CCDC13, PIERCE1, CFAP77, NME9, DNAI1, ROPN1L, DRC3, TUBA1A, DNAL4, DNAH14, WDR35, GABARAP,
NME5, CFAP161, PIERCE2, IFT54, KIF9, SEPTIN7, ENKUR, CFAP206, EFHB, TEKT2, CCDC39, RIBC1, CFAP65, IFT70B, ARL16, NUBP2, CIMIP2A, LRRC51, RSPH1, DRC4, RSPH6A, DYNC1I2, MAP1LC3B, RSPH3, TSSK6,
SPATA7, ODAD1, IFT140, CFAP74, SPATA4, CFAP53, ODAD4, TTLL6, SPMIP6, CFAP43, DRC2, ATG14, IQUB, CFAP184, PIK3C3, SPMIP10, DYNC2LI1, HYDIN, CFAP46, TEKTL1, DNAI3, CFAP100, CFAP119, CFAP276, CFAP54,
RIBC2, DYNC2H1, IFT80, RSPH14, GLI3, AKAP14, SPAG6, NEK8, SEPTIN9, MYCBPAP, TTLL3, CFAP144, LCA5, RPGRIP1L, TUBB4B, CCDC146, RSPH9, SPACA9, MARK4, SSNA1, TTLL8, KIF19, CFAP263, GNAT3, AMBRA1,
CIMIP2B, DRC8, CFAP251, DNAH5, DNAI4, RSPH4A, DNALI1, ENKD1, DRC10, DUSP21, DCDC2, CCDC17, TOGARAM1, SPAG8, SPEF2, CFAP141, ATG7, RAB8A, NPHP1, FBXL13, DNAH8, B9D2, SPMIP11, DNAH6, RPGR,
TTLL1, MAK, STK36, DNAH1, DRC7, DNAH9, CCDC66, PIK3R4, CFAP95, DRC1, DRC11, SPAG17, DNAL1, CFAP70, BBS1, CFAP73, CENPF, INPP5E, PRKAR2A, MNS1, CCSAP, CFAP210, CFAP126, DNAH17, RP1,
CLXN, TEKT1, IFT57, ARL13B, ATG5, DYNLT2B, DNAH7, TEKT4, CFAP57, CFAP20, CFAP61

Identifier: GO:0097014
Synonyms: cilium plasm
Parent terms: is a cytoplasm; part of cilium
Child terms with annotated genes: axoneme (237)
